# PDZD8

Organism: Homo sapiens
Source: Enrichr library BioPlex 2017
Set type: proteins that physically interact with the named protein or belong to its complex
Resource: http://bioplex.hms.harvard.edu/

Genes (26):
- ASIC4 (acid sensing ion channel subunit family member 4)
- BTN2A1 (butyrophilin subfamily 2 member A1)
- CDH5 (cadherin 5)
- CHRND (cholinergic receptor nicotinic delta subunit)
- CNGA3 (cyclic nucleotide gated channel subunit alpha 3)
- ENTPD4 (ectonucleoside triphosphate diphosphohydrolase 4)
- ENTREP3 (endosomal transmembrane epsin interactor 3)
- EVA1C (eva-1 homolog C)
- FSHR (follicle stimulating hormone receptor)
- GABRA6 (gamma-aminobutyric acid type A receptor subunit alpha6)
- IL17RC (interleukin 17 receptor C)
- KCNC4 (potassium voltage-gated channel subfamily C member 4)
- KCNS3 (potassium voltage-gated channel modifier subfamily S member 3)
- LRRTM1 (leucine rich repeat transmembrane neuronal 1)
- NMUR2 (neuromedin U receptor 2)
- PCDHAC2 (protocadherin alpha subfamily C, 2)
- PCDHB11 (protocadherin beta 11)
- PCDHB16 (protocadherin beta 16)
- PCDHB7 (protocadherin beta 7)
- PCDHGA5 (protocadherin gamma subfamily A, 5)
- PCDHGB4 (protocadherin gamma subfamily B, 4)
- SRPRB (SRP receptor subunit beta)
- TMEM9B (TMEM9 domain family member B)
- TMPRSS3 (transmembrane serine protease 3)
- TREML2 (triggering receptor expressed on myeloid cells like 2)
- ZNRF4 (zinc and ring finger 4)
